Transcription factor: ZSCAN10 (zinc finger and SCAN domain containing 10)
Species: Homo sapiens
Database: ChEA3 tissue library, adipose
Content: genes co-expressed with the factor in samples of this tissue

Co-expressed genes (300):
RBMY2XP, RP11-115C21.4, ELOA3DP, RPL21P123, AL365202.1, RP11-116B19.2, RP11-126O22.6, COX6CP14, ENO1P3, RP11-443F16.1, CYCSP4, SPDYE10, RP11-454F8.2, UBQLN3, RP11-341G2.3, NECTIN4-AS1, GPR52, CEP295NL, RP3-415N12.1, OR51A9P, LIX1, NMNAT1P2, RP3-388M5.8, RP11-160A9.3, PPIAP10,
ATP1B1P1, SULT1C5P, RP11-281O15.2, RP11-1042B17.2, ZNF91, RP11-702C7.1, RPL36AP33, RP11-8L18.3, TRPS1, METTL25, TAS2R13, FP325331.1, RP5-849H19.2, ADGB, AC013429.5, SPDYE8, AL354822.1, RP13-492C18.2, NDUFA5P2, RP11-386I23.1, TSPYL6, RP11-531F16.3, SLC13A4, MIA2, RFTN1P1,
UBE2V1P1, PPP1R11P2, CSMD3, AC104058.1, CTD-2206N4.4, RP11-813P10.1, HMGB3P18, GP6, RP11-139K1.2, UGT1A1, G6PC1, IFNW1, AC107081.1, HSPD1P11, CDR1, PCDH9, PRB3, MAGEB10, RPL23AP66, CHRM5, CTD-2146O16.1, SHPRH, SERPINA10, IQCF3, TEX35,
RP11-104D21.1, FKBP1AP2, TSEN2, RP11-506K19.2, LHFPL5, AACSP1, KCNJ14, RP1-315G1.1, SIX6, PCDHGA8, CCNJP2, CNPY1, RPL39P26, RP11-616M17.1, FBXO15, TRAPPC3L, CCDC169, ZNF782, RP11-680L20.1, CHD9, C6orf163, PDCL2P1, RP11-805L22.2, PCDHGB9P, RP11-820K3.3,
MTND2P26, AP000936.5, NWD1, RP11-241F15.10, ZBTB37, CEACAMP2, DNAJB7, RP11-75A9.3, VN1R96P, NOTCH2NLA, ERVW-1, SCART1, TPH2, PRH2, ZNF471, RP11-851M3.1, ACSBG1, POU5F2, ATP5MGL, ARL17B, RP11-530N7.2, FAT4, RP11-337A23.5, PABPC1P11, PRAMEF1,
REST, TPT1P10, RP3-472M2.2, CRIPTOP6, ATF7IP, ZNF233, HELZ, NUTF2P5, RP11-362F19.2, YBX1P4, RP11-635N19.2, RP4-778K6.1, SLC22A20P, GVQW1, RP13-228J13.6, ADGRD2, TAS2R18P, PAPOLB, SZT2, KIAA0825, SLC2A3P4, AKAP9, RP11-289A15.1, RPL12P20, SLC38A9,
RP1-217P22.2, CIAO2AP1, HMGB1P41, DCDC2B, TPM4P1, RP11-14I17.1, MTND5P26, CPLANE1, TMEM106A, AC006461.2, RP11-47A17.2, AP000769.1, PSG11, MTCO1P55, SLC60A2, GLB1L3, ZFHX4, BDP1, AC006994.1, RP11-1174L13.2, TAS2R31, OPRM1, DDX3P1, LRRC10, MROH9,
GCSAML, POTEC, MPV17L, HMGN1P36, VPS13D, FAM186A, ADAM32, PCDHGB8P, RREB1, PRSS48, GTF2IP11, RP11-280O24.3, IRGQ, CEACAMP1, SRD5A1, IGFL4, ASH1L, MTND6P32, TULP4, TAS2R30, MYLK3, AC004824.1, AC004824.2, SPATA6L, AC007312.3,
ZNF587, RP11-812I20.2, TPT1P5, ZNF493, MTATP6P15, CTD-2540L5.9, KMT2C, RP11-108K3.5, INSYN2A, OSBPL10, TAF9BP2, TCAF2, RP11-236P24.1, RP11-124L9.2, YBX1P3, GLRA1, PGBD2, CTCFL, PDE4DIP, RPS27P16, AC063976.7, RP11-793H13.12, HTR1DP1, ZNF264, RP11-12A20.6,
AC091492.2, FOXI3, RP13-279N23.2, TUT4, ARID1B, RP11-536C10.3, RPS3AP32, RP1-274L7.4, FLJ42102, AC093826.1, TET1, CPN2, RP11-249L21.2, AC003080.4, ZNF486, SYDE2, RP11-589M4.4, AC008072.1, ENPP6, DDHD1, FTH1P25, ALOX12P1, RP11-413E1.2, ZNF552, CCDC7,
PTTG3P, AC090094.1, CDY4P, PRAMENP, OR7E2P, APLF, ZEB2, SLC30A3, CLN5, CEP350, PRR14L, SULT1C2, AC069063.1, ANGPTL3, IGBP1P1, AP004290.1, CTD-2195M15.1, ZNF670-ZNF695, RP1-106C24.1, ALMS1, EP400P1, ALG11, PRDM15, EFCAB5, TECRL,
SHOC1, RP11-359H3.4, CCDC144BP, CCDC142, ZNF562, RP11-646I6.3, SLC25A2, PEAK1, RP11-651K21.1, KIAA2012, FOXK1, HOOK3, SNX18P25, TAF9BP1, AC003989.3, TMEM78, GARS1P1, AWAT1, GALR1, PWWP2AP1, IL12B, AC019070.1, XRCC2, ZNF480, NOPCHAP1
